GO term: oxidoreductase activity, acting on the CH-OH group of donors, NAD or NADP as acceptor
Species: Caenorhabditis elegans
Database: Gene Ontology annotations
Description: Catalysis of an oxidation-reduction (redox) reaction in which a CH-OH group acts as a hydrogen or electron donor and reduces NAD+ or NADP.
Identifier: GO:0016616
Parent terms: is a oxidoreductase activity, acting on CH-OH group of donors
Child terms with annotated genes: (3S)-3-hydroxyacyl-CoA dehydrogenase (NAD+) activity (9); IMP dehydrogenase activity (1); UDP-glucose 6-dehydrogenase activity (1); 3-oxoacyl-[acyl-carrier-protein] reductase (NADPH) activity (1); glucose-6-phosphate dehydrogenase activity (1); hydroxymethylglutaryl-CoA reductase (NADPH) activity (1); isocitrate dehydrogenase [NAD(P)+] activity (4); malate dehydrogenase (decarboxylating) (NADP+) activity (1); phosphogluconate dehydrogenase (decarboxylating) activity (1); phosphoglycerate dehydrogenase activity (1); 3-hydroxyisobutyrate dehydrogenase activity (1); L-threonine 3-dehydrogenase activity (1); L-galactose dehydrogenase activity (1); alcohol dehydrogenase [NAD(P)+] activity (25); L-malate dehydrogenase (NAD+) activity (2); steroid dehydrogenase activity, acting on the CH-OH group of donors, NAD or NADP as acceptor (6); 3-dehydrosphinganine reductase activity (1); glycerol-3-phosphate dehydrogenase [NAD(P)+] activity (2); L-xylulose reductase (NADPH) activity (1); L-gulonate 3-dehydrogenase activity (1); GDP-L-fucose synthase activity (1); S-(hydroxymethyl)glutathione dehydrogenase [NAD(P)+] activity (1); L-2-hydroxycarboxylate dehydrogenase (NAD+) activity (1); (3R)-3-hydroxyacyl-CoA dehydrogenase (NAD+) activity (1); (2R)-2-hydroxyacid dehydrogenase (NAD+) activity (1); very-long-chain 3-oxoacyl-CoA reductase activity (1)
Aspect: molecular function
Evidence codes: IBA biological aspect of ancestor; IEA electronic annotation

Genes annotated directly (3):
- hsd-1 (3beta-hydroxysteroid dehydrogenase/Delta(5)-Delta(4) isomerase 1): enables, IEA; IBA
- hsd-2 (3-beta hydroxysteroid dehydrogenase/isomerase domain-containing protein): enables, IEA; IBA
- hsd-3 (3-beta hydroxysteroid dehydrogenase/isomerase domain-containing protein): enables, IEA; IBA

Genes annotated directly: enables, IBA (6):
dhs-29, dhs-3, dhs-19, dhs-4, F13D11.4, dhs-25

Genes annotated directly: enables, IEA (36):
F53F1.2, F54C8.1, gpdh-2, K07C5.2, idhg-1, C32D5.12, gpdh-1, F53F1.3, hmgr-1, Y71F9B.9, idhg-2, idh-1, B0250.5, C01G5.5, ech-1.2, C35D10.6, B0272.3, ech-9, R04B5.6, mdh-2, sqv-4, dhs-21, idhb-1, ldh-1, ctbp-1,
idha-1, Y39G8B.2, idh-2, ech-8, mdh-1, men-1, ech-1.1, hacd-1, adh-5, phdh-1, R04B5.5

Further genes annotated to more specific terms (29):
- adh-1 (Alcohol dehydrogenase 1)
- ard-1 (3-hydroxyacyl-CoA dehydrogenase;3-hydroxyacyl-CoA dehydrogenase type-2)
- C07D8.6 (NADP-dependent oxidoreductase domain-containing protein)
- C56G3.2 (NADP-dependent oxidoreductase domain-containing protein)
- D2063.1 (alcohol dehydrogenase)
- dhrs-4 (Dehydrogenase/reductase SDR family member 4)
- dhs-11 ((3R)-3-hydroxyacyl-CoA dehydrogenase;Estradiol 17-beta-dehydrogenase 8-like)
- dhs-13 (DeHydrogenases, Short chain)
- dhs-16 (3beta-hydroxysteroid dehydrogenase dhs-16)
- dhs-28 (Ketoreductase domain-containing protein)
- dhs-5 (putative oxidoreductase dhs-5)
- exc-15 (NADP-dependent oxidoreductase domain-containing protein)
- F08F3.4 (L-threonine 3-dehydrogenase, mitochondrial)
- F32D8.12 (D-lactate dehydrogenase (cytochrome))
- fasn-1 (Fatty acid synthase)
- ger-1 (GDP-L-fucose synthase)
- gspd-1 (Glucose-6-phosphate 1-dehydrogenase)
- hphd-1 (Hydroxyacid-oxoacid transhydrogenase, mitochondrial)
- let-767 (Very-long-chain 3-oxooacyl-coA reductase let-767)
- maoc-1 (MaoC-like domain-containing protein)
- mec-14 (NADP-dependent oxidoreductase domain-containing protein)
- sodh-2 (Alcohol dehydrogenase 2)
- T22D1.3 (CBS domain-containing protein;Inosine-5'-monophosphate dehydrogenase)
- T25B9.9 (6-phosphogluconate dehydrogenase, decarboxylating)
- Y37E11AM.3 (3-dehydrosphinganine reductase;3-ketodihydrosphingosine reductase)
- Y39G8B.1 (NADP-dependent oxidoreductase domain-containing protein)
- ZC443.1 (NADP-dependent oxidoreductase domain-containing protein)
- ZK1290.5 (putative oxidoreductase ZK1290.5)
- ZK829.7 (Enoyl reductase (ER) domain-containing protein)
